Organism: Homo sapiens
Source: Rat Genome Database disease ontology annotations
Evidence codes: EXP inferred from experiment; IAGP association of genotype and phenotype; IDA direct assay; IEP expression pattern; ISO sequence orthology; ISS sequence or structural similarity

Genes annotated directly (214):
- SLC27A6: EXP from CTD PMID:30061737
- ERBB4 (erb-b2 receptor tyrosine kinase 4): EXP from CTD PMID:29892015
- TUBA8: EXP from CTD PMID:29892015
- WDR1: EXP from CTD PMID:29892015
- ASAH1: EXP from CTD PMID:29892015
- TNFSF12 (TNF superfamily member 12): EXP from CTD PMID:30061737
- DES: EXP from CTD PMID:20137276
- AGT: EXP from CTD PMID:33746155; IAGP PMID:18239384
- LINC01142 (long independently transcribed non-coding RNA 1142): EXP from CTD PMID:30061737
- GATA4: EXP from CTD PMID:30061737
- DNAH10: EXP from CTD PMID:29892015
- MEX3C: EXP from CTD PMID:29892015
- MIR29A: disease progression, IEP PMID:34887365
- AGER: IEP PMID:21652096
- VEGFA: IEP PMID:20631454
- RPS2: EXP from CTD PMID:29892015
- NPPB: EXP from CTD PMID:15864246
- NAV2: EXP from CTD PMID:29892015
- GOPC: EXP from CTD PMID:29892015
- SNTA1: IAGP from ClinVar PMID:18591664
- ZNF462: EXP from CTD PMID:29892015
- SCN5A: EXP from CTD PMID:20062060; IAGP from ClinVar PMID:15996170; IAGP from ClinVar PMID:17576681; 4 more
- MIR6500: EXP from CTD PMID:30061737
- GTF2I: EXP from CTD PMID:29892015
- GOSR2: EXP from CTD PMID:29892015
- PTGIR: IEP PMID:28306170
- ATXN1: EXP from CTD PMID:29892015
- CAV1 (caveolin 1): EXP from CTD PMID:20062060
- GCOM1: EXP from CTD PMID:29892015
- KIF3C: EXP from CTD PMID:29892015
- SCN10A: EXP from CTD PMID:20062060
- ANK2: ISO PMID:21859974 | onset, IAGP PMID:21859974
- GYPC: EXP from CTD PMID:29892015
- SMAD7: EXP from CTD PMID:29892015
- MYO18B: EXP from CTD PMID:29892015
- KCNA5: EXP from CTD PMID:19698954
- ESR2 (estrogen receptor 2): EXP from CTD PMID:30061737
- AKAP6: EXP from CTD PMID:29892015
- AGXT2: IAGP PMID:26984639
- COG5: EXP from CTD PMID:29892015
- P2RX7: EXP from CTD PMID:39855041
- CGA: EXP from CTD PMID:30061737
- SYNE2: EXP from CTD PMID:22544366
- IGF1R: EXP from CTD PMID:29892015
- CD40 (CD40 molecule): treatment, IEP PMID:17392495
- SOX5: EXP from CTD PMID:20062060
- CRP: disease progression, IEP PMID:18811807; IEP PMID:19645035
- PPBP: IEP PMID:2946878; IEP PMID:37294500
- FGF5: EXP from CTD PMID:30061737
- UST: EXP from CTD PMID:29892015
- ASH1L: IAGP from ClinVar PMID:25741868
- PTH: IEP PMID:23460043
- ROBO1: IEP PMID:33236535
- NKX2-5: EXP from CTD PMID:20062060; IAGP from ClinVar; IAGP from ClinVar PMID:25741868
- COL7A1: IAGP from ClinVar
- CUL4A: EXP from CTD PMID:29892015
- MYPN: EXP from CTD PMID:30061737
- HSF2: EXP from CTD PMID:30061737
- MYO1C: EXP from CTD PMID:30061737
- SOX15: EXP from CTD PMID:30061737
- XPO1: EXP from CTD PMID:29892015
- NR3C1: EXP from CTD PMID:30061737
- DGKB: EXP from CTD PMID:29892015
- GP6: IEP PMID:19190951
- XPO7: EXP from CTD PMID:29892015
- THRB: EXP from CTD PMID:29892015
- MIR30B: EXP from CTD PMID:29892015
- RBM20: EXP from CTD PMID:29892015; ISS from MouseDO
- FLT1 (fms related receptor tyrosine kinase 1): IEP PMID:20631454
- GNB4: EXP from CTD PMID:29892015
- EDN1: EXP from CTD PMID:16762801 | severity, IEP PMID:22669310
- CDK6 (cyclin dependent kinase 6): EXP from CTD PMID:29892015
- BAG3: IAGP from ClinVar PMID:24033266
- SOD1: IEP PMID:21954878
- HAND2: EXP from CTD PMID:28416822
- AGTR1: IEP PMID:20080265
- MYH6: EXP from CTD PMID:30061737; IAGP from ClinVar PMID:25741868
- CD36: disease progression, IEP PMID:21195211
- PKP2 (plakophilin 2): EXP from CTD PMID:29892015; IAGP from ClinVar PMID:15489853
- NEBL: EXP from CTD PMID:28416822
- APLN: IEP PMID:16278229
- MAPT: EXP from CTD PMID:29892015
- SLC35F1: EXP from CTD PMID:29892015
- GJA5 (gap junction protein alpha 5): EXP from CTD PMID:29892015; IAGP from ClinVar; IAGP from ClinVar PMID:16790700; 2 more
- TRIM37: IAGP from ClinVar
- ITGAM: IEP PMID:26763077 | treatment, IEP PMID:28073885
- NACA: EXP from CTD PMID:29892015
- USP3: EXP from CTD PMID:29892015
- EPHA3: EXP from CTD PMID:29892015
- GJA1 (gap junction protein alpha 1): IEP PMID:12062341; IEP PMID:16953110; ISO PMID:11527649 | susceptibility, ISO PMID:21239638
- KCNE2: EXP from CTD PMID:15368194; IAGP PMID:15368194
- SLC9B1: EXP from CTD PMID:29892015
- NOTCH3: IAGP from ClinVar PMID:22639698
- CS: ISO PMID:35013064
- MIR1-1HG: EXP from CTD PMID:29892015
- ARMH3: EXP from CTD PMID:29892015
- WNT8A (Wnt family member 8A): EXP from CTD PMID:22544366
- MYBPC3: IAGP from ClinVar PMID:11499719
- FRMD4B: EXP from CTD PMID:29892015
- SIRT1: EXP from CTD PMID:29892015
- WNT3: EXP from CTD PMID:30061737
- HGF: IEP PMID:15008956
- MIR29B1: disease progression, IEP PMID:34887365
- CFL2: EXP from CTD PMID:30061737
- KCNN2: EXP from CTD PMID:29892015
- SORL1: EXP from CTD PMID:30061737
- TLR2 (toll like receptor 2): IEP PMID:19167648
- CORIN: IAGP from ClinVar PMID:25741868
- TFPI: ISO PMID:14610015
- ARHGAP10: EXP from CTD PMID:29892015
- TTN-AS1: EXP from CTD PMID:30061737
- USP34 (ubiquitin specific peptidase 34): EXP from CTD PMID:30061737
- HTR4: EXP from CTD PMID:7886817
- SLIT2: IEP PMID:33236535
- LMNA: IAGP from ClinVar PMID:17377071
- SELE: EXP from CTD PMID:17890461
- KCNE1: IAGP PMID:12228786
- MBD5: EXP from CTD PMID:29892015
- CALU: EXP from CTD PMID:30061737
- GATA5: IAGP PMID:23175127
- CDKN1A: EXP from CTD PMID:29892015; IEP PMID:16043935
- REEP1: EXP from CTD PMID:30061737
- CREB5: EXP from CTD PMID:29892015
- KCNN3: EXP from CTD PMID:20173747
- IL2: IEP PMID:17923414
- SH3PXD2A: EXP from CTD PMID:28416822
- SNRNP27: EXP from CTD PMID:29892015
- WIPF1: EXP from CTD PMID:30061737
- DPF3: EXP from CTD PMID:29892015
- PHLDB2: EXP from CTD PMID:29892015
- KDM1B: EXP from CTD PMID:29892015
- XXYLT1: EXP from CTD PMID:29892015
- LRIG1: EXP from CTD PMID:29892015
- ZPBP2: EXP from CTD PMID:29892015
- PAK2: EXP from CTD PMID:29892015
- HIP1R: EXP from CTD PMID:29892015
- PLN: EXP from CTD PMID:30061737
- SGCA: EXP from CTD PMID:30061737
- EHMT1: IAGP from ClinVar PMID:25741868
- FBXO32: EXP from CTD PMID:29892015
- MMP2: IEP PMID:18194448
- RPL3L: EXP from CTD PMID:30061737
- VWF: EXP from CTD PMID:17890461 | treatment, IDA PMID:21497043
- CAND2: EXP from CTD PMID:29892015
- TBX5: EXP from CTD PMID:29892015
- C1orf185: EXP from CTD PMID:29892015
- MYH7: EXP from CTD PMID:29892015
- TGFB1: IEP PMID:33236535
- CYP2C19: EXP from CTD PMID:27356304
- CAV2: EXP from CTD PMID:20062060
- AGBL4: EXP from CTD PMID:29892015
- REN: IEP PMID:21911268
- PRRX1: EXP from CTD PMID:22544366
- SYNPO2L: EXP from CTD PMID:29892015
- NUCKS1 (nuclear casein kinase and cyclin dependent kinase substrate 1): EXP from CTD PMID:29892015
- IRF2BPL: EXP from CTD PMID:30061737
- CASQ2: EXP from CTD PMID:29892015
- MMP3: IAGP PMID:20935575
- HIF1A: IEP PMID:19211267
- PPFIA4: EXP from CTD PMID:28416822
- ACE: EXP from CTD PMID:15331425 | susceptibility, IAGP PMID:19648063; IAGP PMID:23170137
- MYOCD: EXP from CTD PMID:29892015
- GRIK2: IAGP from ClinVar
- KCND3: EXP from CTD PMID:28416822
- ISL1: IAGP PMID:32771629
- MYOT: EXP from CTD PMID:30061737
- KCNJ2: IAGP from ClinVar PMID:11371347; IEP PMID:23543060
- FBRSL1: EXP from CTD PMID:29892015
- HERC1: EXP from CTD PMID:30061737
- CASZ1: EXP from CTD PMID:29892015
- PSMB7: EXP from CTD PMID:29892015
- LHX3: EXP from CTD PMID:29892015
- SCMH1: EXP from CTD PMID:29892015
- PITX2: EXP from CTD PMID:30061737
- TTN: EXP from CTD PMID:29892015; IAGP from ClinVar PMID:17576681; IAGP from ClinVar PMID:20890277; 2 more
- CAMK2D: EXP from CTD PMID:29892015
- LINC01426: EXP from CTD PMID:30061737
- SSPN: EXP from CTD PMID:29892015
- REEP3: EXP from CTD PMID:29892015
- AOPEP: EXP from CTD PMID:22544366
- HSPG2: EXP from CTD PMID:30061737
- KCNJ5: EXP from CTD PMID:29892015; IDA PMID:11693772
- TEX41 (testis expressed 41): EXP from CTD PMID:29892015
- LINC00477: EXP from CTD PMID:30061737
- CSRP3: IAGP from ClinVar PMID:12642359
- FHOD3: IAGP from ClinVar PMID:25741868
- FLNC: IAGP from ClinVar PMID:25741868
- UBE4B: EXP from CTD PMID:29892015
- SLIT3: EXP from CTD PMID:29892015
- PTK2: EXP from CTD PMID:29892015
- MMP9 (matrix metallopeptidase 9): IEP PMID:18194448; IEP PMID:19734590
- ZFHX3: EXP from CTD PMID:19597491
- GSN: disease progression, ISO PMID:19669398
- NEURL1: EXP from CTD PMID:29892015
- SPATS2L: EXP from CTD PMID:29892015
- MMP1 (matrix metallopeptidase 1): IAGP PMID:20935575; IEP PMID:19734590
- CYTH1: EXP from CTD PMID:29892015
- MYOZ1: EXP from CTD PMID:30061737
- H19: disease progression, IEP PMID:34887365
- NOS3: EXP from CTD PMID:11761419
- BEST3 (bestrophin 3): EXP from CTD PMID:29892015
- ARNT2: EXP from CTD PMID:30061737
- LRRC10: EXP from CTD PMID:30061737
- CEP68: EXP from CTD PMID:29892015
- KCNQ1: IAGP PMID:12522251; IAGP from ClinVar PMID:16109388; IAGP from ClinVar PMID:17997361; 2 more
- TRDN: IAGP from ClinVar PMID:25741868
- PHLDA1: EXP from CTD PMID:30061737
- OPN1SW: EXP from CTD PMID:29892015
- SUN1 (Sad1 and UNC84 domain containing 1): EXP from CTD PMID:29892015
- PPP2R3A: EXP from CTD PMID:29892015
- LRMDA: EXP from CTD PMID:29892015
- KCNH2: EXP from CTD PMID:29892015; IAGP from ClinVar PMID:10973849; IAGP from ClinVar PMID:19716085
- HCN4: EXP from CTD PMID:22544366
- TNF (tumor necrosis factor): IEP PMID:19169931

Shown not to apply (1):
- CAND2 : no association, IAGP PMID:29459676

Further genes annotated to more specific terms (19):
ABCC9 ALB CTNNA3 GPX3 IL6 LAMA4 MFAP5 MYL4 NKX2-6 NPPA NUP155 PKD1L1 RYR2 SCN1B SCN2B SCN3B SCN4B SERPINE1 TCF21

Disease: atrial fibrillation
A heart conduction disease that is characterized by uncoordinated electrical activity in the heart's upper chambers (the atria), which causes the heartbeat to become fast and irregular and has symptoms palpitations, weakness, fatigue, lightheadedness, dizziness, confusion, shortness of breath and chest pain.
Identifier: DOID:0060224
Synonyms: A-fib; AFib; atrial fibrillations; auricular fibrillation; auricular fibrillations; persistent atrial fibrillation
Parent terms: is a heart conduction disease; is a Cardiac Arrhythmias
Child terms with annotated genes: familial atrial fibrillation (19); Paroxysmal Atrial Fibrillation (6); Postoperative Atrial Fibrillation (5)
